Organism: Homo sapiens
Source: Harmonizome dataset GO Molecular Function Annotations 2015
Set type: molecular function

Genes (10):
- CPEB2 (cytoplasmic polyadenylation element binding protein 2)
- DDX3X (DEAD-box helicase 3 X-linked)
- DHX29 (DExH-box helicase 29)
- ERAL1 (Era like 12S mitochondrial rRNA chaperone 1)
- MTIF2 (mitochondrial translational initiation factor 2)
- MTIF3 (mitochondrial translational initiation factor 3)
- NME1 (NME/NM23 nucleoside diphosphate kinase 1)
- NPM1 (nucleophosmin 1)
- PIM1 (Pim-1 proto-oncogene, serine/threonine kinase)
- PTCD3 (pentatricopeptide repeat domain 3)

Gene list: ribosomal small subunit binding
Interacting selectively and non-covalently with any part of the small ribosomal subunit. (Gene Ontology, GO_0043024)
Link: http://amigo.geneontology.org/amigo/term/GO:0043024
